microRNA set: regulation of natural killer cell apoptotic process (GO:0070247)
Species: Homo sapiens
Database: miEAA, GO Annotations indirect mature

microRNAs (1):
hsa-miR-198
